microRNA set: Nuak1
Species: Mus musculus
Database: miEAA, miRTarBase mature

microRNAs (3):
- mmu-miR-124-3p
- mmu-miR-324-3p
- mmu-miR-211-5p
